MP:0003313 abnormal locomotor activation
Mus musculus, Enrichr library MGI Mammalian Phenotype 2017

Set type: genes associated with a phenotype

Genes (86):
- Abcd1 (ATP-binding cassette, sub-family D member 1)
- Adora2a (adenosine A2a receptor)
- Adra1d (adrenergic receptor, alpha 1d)
- Afg3l2 (AFG3-like AAA ATPase 2)
- Ahi1 (Abelson helper integration site 1)
- Atp1a1 (ATPase, Na+/K+ transporting, alpha 1 polypeptide)
- Atp2a2 (ATPase, Ca++ transporting, cardiac muscle, slow twitch 2)
- Bace1 (beta-site APP cleaving enzyme 1)
- Bdnf (brain derived neurotrophic factor)
- Bmal1 (basic helix-loop-helix ARNT like 1)
- Cacnb4 (calcium channel, voltage-dependent, beta 4 subunit)
- Camk4 (calcium/calmodulin-dependent protein kinase IV)
- Cap2 (cyclase associated actin cytoskeleton regulatory protein 2)
- Cfl2 (cofilin 2, muscle)
- Chrna4 (cholinergic receptor, nicotinic, alpha polypeptide 4)
- Cln3 (CLN3 lysosomal/endosomal transmembrane protein, battenin)
- Clock (clock circadian regulator)
- Clstn1 (calsyntenin 1)
- Clu (clusterin)
- Cp (ceruloplasmin)
- Cyb561 (cytochrome b-561)
- Cyp19a1 (cytochrome P450, family 19, subfamily a, polypeptide 1)
- Ddc (dopa decarboxylase)
- Dlg3 (discs large MAGUK scaffold protein 3)
- Dlx2 (distal-less homeobox 2)
- Drd2 (dopamine receptor D2)
- Drd3 (dopamine receptor D3)
- Drg2 (developmentally regulated GTP binding protein 2)
- Dusp1 (dual specificity phosphatase 1)
- Elmod1 (ELMO/CED-12 domain containing 1)
- Eml1 (echinoderm microtubule associated protein like 1)
- En2 (engrailed 2)
- Epha4 (Eph receptor A4)
- Fgf14 (fibroblast growth factor 14)
- Fmr1 (fragile X messenger ribonucleoprotein 1)
- Fosb (Fos B proto-oncogene, AP-1 transcription factor subunit)
- Gabra1 (gamma-aminobutyric acid type A receptor subunit alpha 1)
- Gan (giant axonal neuropathy)
- Gars1 (glycyl-tRNA synthetase 1)
- Gbx1 (gastrulation brain homeobox 1)
- Glb1 (galactosidase, beta 1)
- Gpr37l1 (G protein-coupled receptor 37-like 1)
- Grhl3 (grainyhead like transcription factor 3)
- Gria3 (glutamate receptor, ionotropic, AMPA3 (alpha 3))
- Grid2 (glutamate receptor, ionotropic, delta 2)
- Grm5 (glutamate receptor, metabotropic 5)
- Hax1 (HCLS1 associated X-1)
- Hcrt (hypocretin)
- Hmbs (hydroxymethylbilane synthase)
- Hnf4g (hepatocyte nuclear factor 4, gamma)
- Hprt1 (hypoxanthine phosphoribosyltransferase 1)
- Htr1b (5-hydroxytryptamine (serotonin) receptor 1B)
- Htt (huntingtin)
- Itpr3 (inositol 1,4,5-triphosphate receptor 3)
- Kcnj11 (potassium inwardly rectifying channel, subfamily J, member 11)
- Kcnj6 (potassium inwardly-rectifying channel, subfamily J, member 6)
- Lepr (leptin receptor)
- Limk2 (LIM domain kinase 2)
- Lrrc7 (leucine rich repeat containing 7)
- Mc3r (melanocortin 3 receptor)
- Mc4r (melanocortin 4 receptor)
- Mecp2 (methyl CpG binding protein 2)
- Mindy1 (MINDY lysine 48 deubiquitinase 1)
- Myh6 (myosin, heavy polypeptide 6, cardiac muscle, alpha)
- Ncf1 (neutrophil cytosolic factor 1)
- Nipsnap1 (nipsnap homolog 1)
- Nr4a2 (nuclear receptor subfamily 4, group A, member 2)
- Nrcam (neuronal cell adhesion molecule)
- Nrxn1 (neurexin I)
- Olah (oleoyl-ACP hydrolase)
- Oprk1 (opioid receptor, kappa 1)
- Park7 (Parkinson disease (autosomal recessive, early onset) 7)
- Pcsk1n (proprotein convertase subtilisin/kexin type 1 inhibitor)
- Prkab1 (protein kinase, AMP-activated, beta 1 non-catalytic subunit)
- Prkn (parkin RBR E3 ubiquitin protein ligase)
- Ptger1 (prostaglandin E receptor 1 (subtype EP1))
- Septin8 (septin 8)
- Slc17a6 (solute carrier family 17 (sodium-dependent inorganic phosphate cotransporter), member 6)
- Slc27a4 (solute carrier family 27 (fatty acid transporter), member 4)
- Slc6a3 (solute carrier family 6 (neurotransmitter transporter, dopamine), member 3)
- Snca (synuclein, alpha)
- Sod1 (superoxide dismutase 1, soluble)
- Spr (sepiapterin reductase)
- Tpp1 (tripeptidyl peptidase I)
- Uggt1 (UDP-glucose glycoprotein glucosyltransferase 1)
- Vdr (vitamin D (1,25-dihydroxyvitamin D3) receptor)
